# PD233998

Organism: Homo sapiens
Source: Probes & Drugs

Targets (4):
- ALDH1A1 (aldehyde dehydrogenase 1 family member A1): biochemical pActivity 4.4
- HPGD (15-hydroxyprostaglandin dehydrogenase): biochemical pActivity 4.5
- KDM4E (lysine demethylase 4E): biochemical pActivity 4.55
- SMN1 (survival of motor neuron 1, telomeric): biochemical pActivity 5.55
